# GOBP_GROWTH_PLATE_CARTILAGE_CHONDROCYTE_DEVELOPMENT

Organism: Mus musculus
Source: MSigDB 2026.2.Mm, GO biological process

growth plate cartilage chondrocyte development

Members (8):
Col27a1 Cst5 Ctdspl2 Ext1 Poc1a Rarg Sox9 Tgfbr2

Exact source: GO:0003431
